# Neck flexor weakness

Organism: Homo sapiens
Source: DisGeNET, all sources
Class: Finding

Score 0.1 to 0.3 (30):
- ACTA1 (actin alpha 1, skeletal muscle)
- CFL2 (cofilin 2)
- CHRNA1 (cholinergic receptor nicotinic alpha 1 subunit)
- CHRNB1 (cholinergic receptor nicotinic beta 1 subunit)
- CHRND (cholinergic receptor nicotinic delta subunit)
- CHRNE (cholinergic receptor nicotinic epsilon subunit)
- COL13A1 (collagen type XIII alpha 1 chain)
- DES (desmin)
- GYG1 (glycogenin 1)
- LRP4 (LDL receptor related protein 4)
- MUSK (muscle associated receptor tyrosine kinase)
- NEB (nebulin)
- RAPSN (receptor associated protein of the synapse)
- SCN4A (sodium voltage-gated channel alpha subunit 4)
- SGCG (sarcoglycan gamma)
- TPM2 (tropomyosin 2)
- TTN (titin)
- CNBP (CCHC-type zinc finger nucleic acid binding protein)
- DYSF (dysferlin)
- MYOT (myotilin)
- KLHL41 (kelch like family member 41)
- TRIM32 (tripartite motif containing 32)
- RRM2B (ribonucleotide reductase regulatory TP53 inducible subunit M2B)
- LMOD3 (leiomodin 3)
- AK9 (adenylate kinase 9)
- RNASEH1 (ribonuclease H1)
- DOK7 (docking protein 7)
- AGRN (agrin)
- KBTBD13 (kelch repeat and BTB domain containing 13)
- CHCHD10 (coiled-coil-helix-coiled-coil-helix domain containing 10)

UMLS: C1843637
